Organism: Homo sapiens
Source: Enrichr library Enrichr Users Contributed Lists 2020
Set type: gene lists contributed by users
Resource: https://maayanlab.cloud/Enrichr

Genes (125):
ABCG1, ADCYAP1R1, AMPH, ARX, ATCAY, ATP1A3, ATP1B2, B3GNT7, B4GALNT1, C6, CACNA2D2, CBLN2, CCDC154, CCDC184, CCDC74A, CCDC74B, CDH11, CEND1, CER1, CLDN11, CLEC4G, CNGA4, CNGB1, CNTN4, CSMD3,
DBH, DBP, DCN, DGKI, DLG2, DNAH2, DSCAML1, DYNC1I1, EBF1, EEF1A2, EPDR1, EPHA8, ESRRB, FAIM2, FAM124A, FFAR4, FRMPD1, FRMPD4, FSTL4, GALNT14, GAP43, GATA2, GHRL, GPC4, GRIK5,
HECW1, HSPA12A, HTRA1, IAPP, IL13RA2, ILDR2, INSRR, IRX5, KCNC4, KCNK3, KCNN1, KCNN2, KLHDC8A, LOXHD1, LRRTM3, MAP3K15, MAPK11, MAPK8IP2, MAST1, MEIS3, MEIS3P1, MEIS3P2, MGAT4C, MYO16, MYO1G,
MYT1, MYT1L, NALCN, NDST3, NEFL, NHLH1, NKX3-1, NMNAT2, NOVA2, NTNG2, NTRK2, ONECUT3, PCDHGC4, PDE1A, PDE4B, PDZD4, PNMA8B, PPP1R17, PTGER3, RAB3A, RD3, RGS16, RIMS1, RNF112, RSPO3,
RXRG, RYR1, SBK2, SCGB1A1, SCRT1, SCUBE1, SEZ6, SLC6A12, SLC6A14, SLC8A3, SLITRK1, SLITRK6, SPIB, SQOR, SRRM4, TMEFF2, TMEM130, TRIM58, TRIM67, TUNAR, UNC93B1, VEGFC, VSTM2A, VWA5B1, XYLT1

Gene list: R290H Het D11, dataset: 3p6co
